deoxyribodipyrimidine photo-lyase activity
Xenopus tropicalis, Gene Ontology annotations

Catalysis of the reaction: cyclobutadipyrimidine (in DNA) = 2 pyrimidine residues (in DNA). This reaction represents the reactivation of irradiated DNA by light.

Identifier: GO:0003904
Synonyms: CPD photolyase activity; deoxyribodipyrimidine photolyase activity
Parent terms: is a DNA photolyase activity
Aspect: molecular function
Evidence codes: IBA biological aspect of ancestor

Genes annotated directly (3):
- cry-dash (cryptochrome DASH): enables, IBA
- LOC100144974: enables, IBA
- XB5887600 (provisional ortholog of cryptochrome circadian regulator 1): enables, IBA
